Organism: Canis lupus familiaris
Source: Gene Ontology annotations
Aspect: biological process
Evidence codes: IEA electronic annotation

Genes annotated directly: involved in, IEA (11):
AMFR, MARCHF5, PRKN, RNF6, TRIM10, TRIM21, TRIM62, UBE2S, UBE2T, UBR4, WSB1

GO term: protein K27-linked ubiquitination
A protein ubiquitination process in which a polymer of ubiquitin, formed by linkages between lysine residues at position 27 of the ubiquitin monomers, is added to a protein.
Identifier: GO:0044314
Synonyms: protein K27-linked polyubiquitination
Parent terms: is a protein polyubiquitination
